AURKA
Homo sapiens, Harmonizome dataset Pathway Commons Protein-Protein Interactions

aurora kinase A. The protein encoded by this gene is a cell cycle-regulated kinase that appears to be involved in microtubule formation and/or stabilization at the spindle pole during chromosome segregation. The encoded protein is found at the centrosome in interphase cells and at the spindle poles in mitosis. This gene may play a role in tumor development and progression. A processed pseudogene of this gene has been found on chromosome 1, and an unprocessed pseudogene has been found on chromosome 10. Multiple transcript variants encoding the same protein have been found for this gene. [provided by RefSeq, Jul 2008] (NCBI Entrez Gene Database, 6790)

Link: http://www.ncbi.nlm.nih.gov/gene/6790
Set type: interacting protein
Association: protein-protein associations from low-throughput or high-throughput protein-protein interaction data
Measurement: association by data aggregation

Genes (1290):
AAK1 ABCD3 ABCF1 ABCF3 ABL1 ABL2 ACACA ACAD11 ACIN1 ACOT8 ACOT9 ACOX1 ACOX3 ACTB ACTL6A ACTN4 ACTR1A ACTR2 ACVR1 ACVR1B ACVR2A ACVR2B ADAM28 ADCK1 ADK
ADNP AFF4 AFG2A AFG2B AGRN AHCY AHNAK AHRR AIMP1 AIMP2 AKAP9 AKT1 ALB ALDH3A2 ALDOA ALK ALMS1 ALPK3 ALYREF AMBRA1 AMMECR1L ANAPC1 ANAPC15 ANAPC4 ANAPC5
ANAPC7 ANKRD28 ANKRD44 ANKRD52 ANLN ANP32A ANXA1 ANXA2 ANXA7 AP1B1 AP2A1 AP2A2 AP2B1 AP2M1 AP3B1 APBB1IP API5 APOB APP AQR AR ARAF ARAP1 ARCN1 ARF4
ARF5 ARFGEF2 ARG1 ARHGEF1 ARHGEF2 ARID1A ARPC1B ARPC2 ASAH1 ASXL1 ATAD3B ATF2 ATG2A ATG2B ATM ATP2A2 ATP5F1A ATP5F1B ATP5F1C ATP5MK ATR ATRX AURKAIP1 AURKB AXL
AZI2 BABAM1 BAG5 BARD1 BAZ1A BCAP31 BCAS2 BCL2L11 BCL7C BCLAF1 BCR BIRC5 BLK BLM BMP2K BMPR1A BORA BRAF BRCA1 BRD3 BRD4 BRD8 BRIX1 BTAF1 BTK
BTRC BUB1 BUB1B BUB3 BZW1 BZW2 C1orf35 C2CD5 C8orf33 CAD CALCOCO2 CALR CALU CAMK1D CAMK2A CAMK2B CAMK2D CAMK2G CAMKK2 CAND1 CAPG CAPRIN1 CAPZA1 CAT CAVIN1
CBX3 CCDC28A CCNB1 CCNB2 CCNB3 CCNE2 CCNG1 CCNH CCNT1 CCP110 CCT2 CCT3 CCT4 CCT5 CCT6A CCT7 CCT8 CDC16 CDC20 CDC23 CDC25B CDC27 CDC37 CDC42BPA CDC5L
CDC73 CDCA8 CDK1 CDK12 CDK13 CDK2 CDK3 CDK5 CDK5RAP2 CDK7 CDK9 CDKN1B CDKN2A CDKN2AIP CENPA CEP135 CEP152 CEP164 CEP192 CEP250 CEP290 CEP41 CEP43 CEP55 CEP57
CEP63 CEP70 CEP72 CEP76 CEP78 CETN2 CHD1L CHD3 CHD4 CHD7 CHD8 CHEK1 CHERP CHFR CHLSN CHMP2A CHUK CKAP4 CKAP5 CLASP1 CLIP4 CLK1 CLP1 CLPB CLTC
CNOT1 CNOT8 CNTRL COG5 COG7 COL8A1 COPA COPB1 COPB2 COPE COPG1 COPG2 COPS3 COPS5 COPS6 COQ8A CPAP CPNE3 CPSF1 CPSF2 CPSF3 CPSF4 CPSF6 CPSF7 CRMP1
CSE1L CSK CSN2 CSNK1A1 CSNK1A1L CSNK1D CSNK1E CSNK1G1 CSNK1G2 CSNK1G3 CSNK2A1 CSNK2A2 CSNK2B CSTF3 CTNNA1 CTNND1 CTPS1 CTTN CUL1 CYREN DAB2 DARS1 DCAF7 DCD DCK
DCTN1 DCTN2 DCTN3 DCTPP1 DDA1 DDB1 DDOST DDR1 DDX1 DDX17 DDX19A DDX19B DDX20 DDX21 DDX23 DDX39A DDX39B DDX3X DDX41 DDX42 DDX46 DDX5 DDX55 DENND6B DEPDC7
DEXI DHX15 DHX8 DHX9 DIAPH1 DIAPH3 DICER1 DIDO1 DLAT DLGAP5 DLST DMAP1 DNAJA1 DNAJC10 DNAJC11 DNAJC13 DNAJC8 DNM1L DNM2 DOCK1 DOCK2 DOK1 DOK2 DPF2 DRAP1
DRG1 DSC1 DSG1 DSP DST DUX3 DYNC1H1 DYNC1I1 DYNC1I2 DYNC1LI1 DYNC1LI2 DYNLL1 DYNLL2 DYRK1A EBAG9 EBNA1BP2 ECH1 ECPAS EEA1 EEF1A1 EEF1A2 EEF1D EEF1G EEF2 EEFSEC
EFTUD2 EGFR EHD1 EHD4 EHHADH EIF1AY EIF2AK1 EIF2AK4 EIF2S1 EIF2S2 EIF2S3 EIF3A EIF3B EIF3C EIF3D EIF3E EIF3F EIF3G EIF3H EIF3I EIF3J EIF3L EIF4A1 EIF4A3 EIF4G1
EIF4G2 EIF5B ELAVL1 ELOC ELOF1 ENAH ENO1 EPB41L4A EPHA2 EPHA5 EPHA7 EPHB1 EPHB2 EPHB3 EPHB4 EPPK1 EPRS1 EPS8L2 ERLIN2 ESS2 ETF1 ETV6 EWSR1 EXOC1 EXOC2
EXOC3 EXOC4 EXOC5 EXOC7 EXOSC10 EXOSC6 EZR FABP5 FADD FAF1 FAM120A FANCI FASN FBXO22 FBXW7 FCHO2 FEN1 FER FERMT1 FES FGF12 FGFR1 FGR FHOD1 FIP1L1
FLG2 FLII FLNA FLNB FOLR1 FOS FRK FRYL FTH1 FTL FUBP1 FUS FYN FYTTD1 FZR1 G3BP1 G3BP2 GAK GANAB GAPDH GAPVD1 GARIN6 GATAD2A GATAD2B GCC1
GCN1 GEMIN4 GEMIN5 GFPT1 GLIPR2 GMNN GNA14 GNAI3 GNL3 GOLGA2 GOLGB1 GPRC5A GRAMD1A GRB2 GRWD1 GSDME GSK3A GSK3B GSN GSPT1 GTF2I GTF3C1 GTF3C2 GTF3C3 GTF3C4
GTPBP4 GULP1 GYG1 GYS1 H1-1 H3-4 H3C2 H4C6 HACD3 HAUS2 HBS1L HCK HDAC1 HDAC2 HDAC6 HDLBP HEBP1 HELLS HIP1R HIPK1 HIRA HLTF HMGB1 HMGB2 HMGN3
HMMR HNRNPA0 HNRNPA1 HNRNPA2B1 HNRNPA3 HNRNPAB HNRNPC HNRNPD HNRNPDL HNRNPF HNRNPH1 HNRNPK HNRNPL HNRNPM HNRNPR HNRNPU HNRNPUL1 HNRNPUL2 HRAS HRNR HSD17B4 HSP90AA1 HSP90AB1 HSP90B1 HSPA12A
HSPA1B HSPA2 HSPA4 HSPA5 HSPA8 HSPA9 HSPB1 HSPBP1 HSPD1 HSPH1 HTATSF1 HYCC2 IARS1 IDS IFRD2 IGF1R IGF2BP1 IGF2BP3 IK IKBKB IKBKE IKBKG ILF2 ILF3 ILK
INCENP INPPL1 INSR INTS1 INTS12 INTS13 INTS3 IPO5 IPO7 IPO9 IPPK IQGAP1 IRAK1 IRS4 ITGB4 JAK1 JAK2 JTB JUP KANSL2 KARS1 KDM1A KDM4D KHDRBS1 KIF11
KIF21A KIF27 KIF2C KIF4A KIFBP KIT KLB KLF3 KMT2D KPNA1 KPNA2 KPNB1 KRT1 KRT10 KRT13 KRT14 KRT15 KRT16 KRT17 KRT18 KRT19 KRT2 KRT31 KRT33B KRT35
KRT36 KRT4 KRT5 KRT6A KRT6B KRT7 KRT73 KRT77 KRT78 KRT8 KRT80 KRT85 KRT9 KTI12 KTN1 LAMB2 LARP1 LARP4B LARS1 LATS2 LDLRAP1 LGALS3BP LIMA1 LIMK1 LIMK2
LIMS1 LMNA LRPPRC LRRC40 LRRC47 LRWD1 LSM14A LUC7L2 LYN LYZ MAD1L1 MAD2L1 MAGED2 MALT1 MAP1B MAP2 MAP2K1 MAP2K2 MAP2K3 MAP2K7 MAP3K1 MAP3K11 MAP3K2 MAP3K3 MAP3K4
MAP4K2 MAP4K3 MAP4K5 MAP9 MAPK1 MAPK10 MAPK14 MAPK15 MAPK3 MAPK6 MAPK8 MAPK9 MAPKAPK3 MAPKAPK5 MAPRE1 MAPRE2 MAPRE3 MARK1 MARK2 MARK3 MARK4 MARS1 MATR3 MAX MBD3
MCM2 MDM2 MDN1 MED4 MELK MERTK MET METTL13 MFAP4 MISP MLEC MLH1 MLKL MLLT1 MNAT1 MORF4L1 MORF4L2 MRE11 MRPL24 MRPS22 MSH2 MSH6 MSL3 MST1R MTA2
MTOR MTREX MVP MYBBP1A MYCN MYH9 MYL6 MYO15B MYO6 NACC1 NAP1L1 NAT10 NBN NCAPD2 NCAPG NCAPH NCBP3 NCK2 NCOR1 NCOR2 NDC80 NDE1 NDEL1 NDUFAF3 NEDD1
NEDD8 NEDD9 NEK11 NEK2 NEK9 NELFB NELFCD NFIC NFKBIA NIBAN2 NIN NINL NIP7 NIPBL NLK NME1 NOC2L NOL7 NOLC1 NONO NOP16 NOP2 NOPCHAP1 NPM1 NQO2
NR2C2 NR2F2 NR2F6 NR4A1 NRF1 NSF NSUN2 NSUN5 NTRK1 NUAK1 NUCLEOLIN NUDC NUF2 NUMA1 NUP153 NUP155 NUP37 ODF2 OFD1 OLA1 ORC2 ORC3 OTUD6B OXSR1 PABPC1
PABPC4 PABPN1 PAFAH1B1 PAK1 PAK4 PARD3 PARP4 PARVA PARVB PAXIP1 PBRM1 PCBP2 PCF11 PCLO PCM1 PCMT1 PCNT PDAP1 PDCD6 PDCD6IP PDE4A PDHA1 PDHB PDIA4 PDK3
PDLIM7 PDPK1 PELP1 PFKM PFKP PHB1 PHGDH PHKG2 PHLDA1 PICALM PIGK PIK3C2A PIK3R4 PIM1 PIN1 PIN4 PIP4K2C PKM PKMYT1 PKN1 PKN2 PKN3 PKP3 PLEC PLK1
PLK3 PLK4 PLRG1 PML PNN POGZ POLB POLD1 POLE POLR1A POLR1C POLR2A POLR2E PPARG PPIA PPL PPP1CA PPP1CB PPP1CC PPP2R1A PPP2R1B PPP2R3B PPP6C PPP6R1 PPP6R2
PPP6R3 PRDX1 PRKAA1 PRKAA2 PRKAB1 PRKAB2 PRKACA PRKAG1 PRKAG2 PRKAR2B PRKCA PRKCB PRKCD PRKCG PRKCQ PRKCSH PRKD2 PRKDC PRMT1 PRPF19 PRPF4 PRPF40A PRPF6 PRPF8 PRR15
PRRC2C PSMA1 PSMA2 PSMA4 PSMA5 PSMA6 PSMA7 PSMB1 PSMB4 PSMB5 PSMB7 PSMC1 PSMC2 PSMC3 PSMC4 PSMC5 PSMC6 PSMD1 PSMD11 PSMD12 PSMD13 PSMD2 PSMD3 PSMD4 PSRC1
PTBP1 PTK2 PTK2B PTK6 PTPN18 PTPN23 PTTG1 PUF60 PUM2 PURA PWP1 PYCR1 QARS RAB10 RAB1A RAB5C RABEPK RACGAP1 RACK1 RAD18 RAD21 RAD50 RAD51AP1 RAE1 RALA
RALY RAN RANBP2 RANBP3 RANGAP1 RARS1 RASA1 RASSF1 RBBP5 RBBP7 RBM10 RBM14 RBM15 RBM17 RBM39 RBM4 RBM45 RBMX RCOR1 RFC2 RFC3 RFC4 RFC5 RIF1 RING1
RIOK1 RIPK2 RNF2 ROCK2 RPA2 RPL10 RPL10A RPL11 RPL12 RPL13 RPL13A RPL14 RPL15 RPL17 RPL18 RPL18A RPL19 RPL22 RPL23 RPL23A RPL24 RPL27 RPL27A RPL29 RPL3
RPL30 RPL31 RPL35A RPL36 RPL37A RPL38 RPL39L RPL4 RPL5 RPL6 RPL7 RPL7A RPL8 RPLP0 RPLP1 RPLP2 RPN1 RPN2 RPS10 RPS11 RPS12 RPS13 RPS14 RPS15A RPS16
RPS18 RPS19 RPS2 RPS20 RPS21 RPS23 RPS24 RPS25 RPS26 RPS27 RPS28 RPS29 RPS3 RPS3A RPS4X RPS5 RPS6 RPS6KA1 RPS6KA2 RPS6KA3 RPS6KA4 RPS6KA6 RPS6KB2 RPS7 RPS8
RPS9 RPSA RRBP1 RTCB RTRAF RUVBL1 RUVBL2 S100A8 S100A9 SACK1A SACK1H SART1 SART3 SCML2 SCYL2 SDCCAG8 SEC16A SEC23B SEC24B SEC31B SEC61B SEC61G SEH1L SEPTIN7 SEPTIN9
SERBP1 SERPINB12 SERTAD1 SETX SF3A1 SF3A3 SF3B1 SF3B2 SF3B3 SF3B4 SFPQ SGK1 SGPL1 SHC1 SHOC2 SHROOM3 SIK2 SIK3 SKP1 SLAIN2 SLC25A12 SLK SMARCA2 SMARCA4 SMARCA5
SMARCAD1 SMARCB1 SMARCC1 SMARCC2 SMARCD1 SMARCE1 SMC1A SMC2 SMC3 SMC4 SMCHD1 SMN2 SND1 SNRNP200 SNRNP40 SNRNP70 SNRPA1 SNRPB2 SNRPD2 SNRPD3 SNRPE SNUPN SNW1 SOD2 SORL1
SPACA9 SPANXN4 SPC24 SPEG SPR SPRR4 SPTAN1 SPTBN1 SPTLC2 SQSTM1 SRC SRP14 SRP19 SRP54 SRP68 SRP72 SRP9 SRPK1 SRPK2 SRRM1 SRRM2 SRSF1 SRSF11 SRSF2 SRSF3
SRSF5 SRSF6 SRSF7 SRSF9 SSB SSNA1 STAG1 STAU1 STIP1 STK10 STK16 STK3 STK33 STK4 STRAP SUB1 SUGT1 SUMO1 SUPT16H SUPT5H SUPV3L1 SURF4 SYK SYMPK SYNCRIP
TACC1 TACC3 TAF12 TAF9 TANK TAOK1 TAOK3 TARDBP TARS1 TBC1D22B TBK1 TBKBP1 TBL1XR1 TCEAL2 TCEAL4 TCP1 TDRD7 TEC TERF1 TESK2 TFAP2A TFG TGFBR1 TGM3 THOC1
THOC2 THRAP3 TIAL1 TLK1 TLK2 TLN1 TMA7 TMED10 TMED2 TMED9 TMEM252 TMEM94 TMPO TMX1 TNFRSF14 TNIK TNK1 TNK2 TNPO1 TOX4 TP53 TP53BP1 TP73 TPR TPX2
TRAF2 TRAP1 TRIM28 TRIM44 TRIO TRIP12 TRIP13 TRUB1 TSG101 TTC4 TTK TTLL7 TTN TUBA1A TUBA1B TUBA1C TUBA3E TUBA4A TUBB TUBB1 TUBB3 TUBB4A TUBB4B TUBG1 TUBGCP2
TUBGCP3 TUFM TWF1 TYK2 U2AF1 U2AF2 U2SURP UBA5 UBA52 UBB UBC UBD UBE2L3 UBE2M UBE2N UBE2Q1 UBE2S UBL4A UCHL5 ULK3 UNC45A UPF1 UPF2 USP10 USP2
USP3 USP39 USP48 USP9X UTRN VASP VCP VCY VHL VIM VPS33B VRK1 WAPL WDR18 WDR33 WDR45 WDR5 WEE1 WIZ WWC1 XPO1 XPO6 XRCC6 XRN2 YBEY
YBX1 YBX3 YES1 YLPM1 YTHDC2 YWHAE YWHAG YWHAQ YWHAZ YY1 ZNF239 ZNF326 ZNF638 ZNRD2 ZSWIM8
